Organism: Xenopus tropicalis
Source: Alliance of Genome Resources disease annotations
Evidence codes: IEA electronic annotation

Associated genes (1):
- gmppb (GDP-mannose pyrophosphorylase B): implicated via orthology, IEA based on GMPPB (Hsa)

Disease: congenital muscular dystrophy-dystroglycanopathy type A14
A congenital muscular dystrophy-dystroglycanopathy type A that has material basis in homozygous or compound heterozygous mutation in in GMPPB on 3p21.31.
Identifier: DOID:0111233
Synonyms: congenital muscular dystrophy-dystroglycanopathy A14; congenital muscular dystrophy-dystroglycanopathy with brain and eye anomalies type A14; MDDGA14; muscular dystrophy-dystroglycanopathy (congenital with brain and eye anomalies), Type A, 14; Walker-Warburg syndrome or muscle-eye-brain disease, GMPPB-related
Parent terms: is a congenital muscular dystrophy-dystroglycanopathy type A
